Set: TAO1
Species: Homo sapiens
Database: Harmonizome dataset Kinase Library Serine Threonine Kinome Atlas
Description: TAO kinase 1.  (NCBI Entrez Gene Database, 57551)
Set type: kinase
Association: substrate-kinase associations from high-thorughput phosphoproteomics data
Measurement: protein phosphorylation by PSPA

Genes (100):
- MSN (moesin)
- FMNL2 (formin like 2)
- KHDRBS1 (KH RNA binding domain containing, signal transduction associated 1)
- ERBB2 (erb-b2 receptor tyrosine kinase 2)
- SHC1 (SHC adaptor protein 1)
- MICAL1 (microtubule associated monooxygenase, calponin and LIM domain containing 1)
- RDX (radixin)
- FCGR2A (Fc gamma receptor IIa)
- MSX2 (msh homeobox 2)
- S1PR1 (sphingosine-1-phosphate receptor 1)
- PRKCD (protein kinase C delta)
- RACGAP1 (Rac GTPase activating protein 1)
- EGFR (epidermal growth factor receptor)
- PRPF31 (pre-mRNA processing factor 31)
- LRCH1 (leucine rich repeats and calponin homology domain containing 1)
- LRCH2 (leucine rich repeats and calponin homology domain containing 2)
- REPS1 (RALBP1 associated Eps domain containing 1)
- DAPP1 (dual adaptor of phosphotyrosine and 3-phosphoinositides 1)
- UTP15 (UTP15 small subunit processome component)
- PKP1 (plakophilin 1)
- TNNI3 (troponin I3, cardiac type)
- EHD4 (EH domain containing 4)
- EHD2 (EH domain containing 2)
- EPS8L2 (EPS8 signaling adaptor L2)
- SYK (spleen associated tyrosine kinase)
- ILK (integrin linked kinase)
- CREBBP (CREB binding lysine acetyltransferase)
- KCNQ2 (potassium voltage-gated channel subfamily Q member 2)
- KCNQ3 (potassium voltage-gated channel subfamily Q member 3)
- MYH2 (myosin heavy chain 2)
- MYH1 (myosin heavy chain 1)
- CAPN1 (calpain 1)
- PARVB (parvin beta)
- PARVA (parvin alpha)
- ARVCF (ARVCF delta catenin family member)
- PI4KA (phosphatidylinositol 4-kinase alpha)
- AATF (apoptosis antagonizing transcription factor)
- FRMD4B (FERM domain containing 4B)
- ASIC2 (acid sensing ion channel subunit 2)
- PLEKHA5 (pleckstrin homology domain containing A5)
- MYH13 (myosin heavy chain 13)
- MOB3A (MOB kinase activator 3A)
- HNRNPA2B1 (heterogeneous nuclear ribonucleoprotein A2/B1)
- STK26 (serine/threonine kinase 26)
- MTSS1 (MTSS I-BAR domain containing 1)
- SOCS6 (suppressor of cytokine signaling 6)
- CASKIN2 (CASK interacting protein 2)
- ARHGAP17 (Rho GTPase activating protein 17)
- MSH6 (mutS homolog 6)
- GIPC1 (GIPC PDZ domain containing family member 1)
- SYT6 (synaptotagmin 6)
- AFAP1L1 (actin filament associated protein 1 like 1)
- BAIAP2L1 (BAR/IMD domain containing adaptor protein 2 like 1)
- HNRNPF (heterogeneous nuclear ribonucleoprotein F)
- DVL3 (dishevelled segment polarity protein 3)
- RPL4 (ribosomal protein L4)
- POF1B (POF1B actin binding protein)
- MAP3K11 (mitogen-activated protein kinase kinase kinase 11)
- RAB40C (RAB40C, member RAS oncogene family)
- PNP (purine nucleoside phosphorylase)
- TAMALIN (trafficking regulator and scaffold protein tamalin)
- AP2B1 (adaptor related protein complex 2 subunit beta 1)
- RICTOR (RPTOR independent companion of MTOR complex 2)
- FGG (fibrinogen gamma chain)
- GSDME (gasdermin E)
- ILF3 (interleukin enhancer binding factor 3)
- ADAM10 (ADAM metallopeptidase domain 10)
- RASA1 (RAS p21 protein activator 1)
- EZR (ezrin)
- SLK (STE20 like kinase)
- NHSL3 (NHS like 3)
- CYTH2 (cytohesin 2)
- HNRNPA1 (heterogeneous nuclear ribonucleoprotein A1)
- GARRE1 (granule associated Rac and RHOG effector 1)
- MYOD1 (myogenic differentiation 1)
- NUFIP2 (nuclear FMR1 interacting protein 2)
- NOLC1 (nucleolar and coiled-body phosphoprotein 1)
- CD36 (CD36 molecule (CD36 blood group))
- DGKG (diacylglycerol kinase gamma)
- FTSJ1 (FtsJ RNA 2'-O-methyltransferase 1)
- MYL9 (myosin light chain 9)
- STK38 (serine/threonine kinase 38)
- RAPH1 (Ras association (RalGDS/AF-6) and pleckstrin homology domains 1)
- PYM1 (PYM1 exon junction complex associated factor)
- EPS8 (EGFR pathway substrate 8, signaling adaptor)
- TRPV6 (transient receptor potential cation channel subfamily V member 6)
- BRAF (B-Raf proto-oncogene, serine/threonine kinase)
- TTF1 (transcription termination factor 1)
- ADRA1D (adrenoceptor alpha 1D)
- NHERF1 (NHERF family PDZ scaffold protein 1)
- CARD9 (caspase recruitment domain family member 9)
- PRR5L (proline rich 5 like)
- PPFIBP1 (PPFIB scaffold protein 1)
- JUP (junction plakoglobin)
- KCNJ12 (potassium inwardly rectifying channel subfamily J member 12)
- PUM2 (pumilio RNA binding family member 2)
- LIMK2 (LIM domain kinase 2)
- CGN (cingulin)
- KCNH2 (potassium voltage-gated channel subfamily H member 2)
- CCDC85C (coiled-coil domain containing 85C)
